Organism: Danio rerio
Source: FishEnrichr library GO Biological Process 2018
Set type: genes annotated to a Gene Ontology biological process

Genes (53):
btg3, llgl2, tgfb1b, lef1, pax6a, ccne2, prl, ghrh, btg1, il11b, pdgfbb, btg2, igfbp1a, btg4, ccnd2a, sirt2, il11a, tfap2a, fes, si:ch211-132b12, dusp22a, tgfa, tfap2e, igfbp2b, si:ch211-167j9,
emp2, kcng4b, fer, igfbp2a, tfap2d, csf3r, fgfr1a, dusp22b, tfap2b, fgfr1b, gata3, eapp, tfap2c, ccnd2b, pdgfba, fyna, areg, sp7, smarcb1a, lifra, il6st, il23r, tgfb1a, lyn, gnl3,
itk, ccne1, jun

Gene list: yrk
